Organism: Homo sapiens
Source: Probes & Drugs

Targets (5):
- ALOX5 (arachidonate 5-lipoxygenase): modulator; cellular pActivity 5.05
- CYP1A2 (cytochrome P450 family 1 subfamily A member 2): cellular pActivity 6.0
- CYP2C9 (cytochrome P450 family 2 subfamily C member 9): cellular pActivity 6.16
- PTGS1 (prostaglandin-endoperoxide synthase 1): biochemical pActivity 5.59; cellular pActivity 7.26
- PTGS2 (prostaglandin-endoperoxide synthase 2): biochemical pActivity 5.08; cellular pActivity 6.57

Compound: TENIDAP
